Organism: Rattus norvegicus
Source: Alliance of Genome Resources disease annotations
Evidence codes: IEA electronic annotation

Associated genes (1):
- Nsun6 (NOP2/Sun RNA methyltransferase 6): implicated via orthology, IEA based on NSUN6 (Hsa)

Disease: autosomal recessive intellectual developmental disorder 82
An autosomal recessive intellectual developmental disorder characterized by global developmental delay with motor and speech delay, variably impaired intellectual development, and behavioral abnormalities has material basis in homozygous mutation in the NSUN6 gene on chromosome 10p12.
Identifier: DOID:0060947
Parent terms: is a autosomal recessive intellectual developmental disorder
